Relations of Homo sapiens ZBED2 in MSigDB transcription factor motif sets, through Pathway Commons

ZBED2 has its expression controlled by PAX6; TEAD1.